# dermis tumor

Organism: Homo sapiens
Source: Harmonizome dataset DISEASES Text-mining Gene-Disease Association Evidence Scores
Set type: disease
Association: gene-disease associations from automated text-mining of biomedical literature
Measurement: association by text-mining

Genes (56):
CD34, CD68, FOXO4, HAVCR1, MMP11, CLEC2A, TRAPPC6B, LYZ, NAA11, COL1A1, B3GAT1, CD163, PDGFB, S100A9, HBA1, HBA2, PRKCB, CTHRC1, STAB1, TNFAIP6, CRNN, PRKCD, ENO2, MLANA, F8,
FOXN1, CALD1, OMD, EFNA5, IGFBP7, MITF, SERPINH1, DCD, FGF9, MYOG, PDGFA, CD74, MIB1, TP53, MYOD1, APOD, NGFR, TNC, FANCL, MKI67, PCNA, S100A6, NES, HMGA1, KRT5,
PGM1, PDPN, FGFR4, CD44, FH, ANOS1
